Organism: Homo sapiens
Source: ChEA3, ReMap ChIP-seq library
Content: genes near the strongest ChIP-seq peaks of the factor, merged over experiments

Putative targets (1454):
MIDN CIRBP ATP5F1D CIRBP-AS1 CBARP JUNB MIR5684 FAM174C MALAT1 H2AC7 H2BC7 H3C4 H4C5 PRDX2 PER1 VAMP2 NEAT1 H4C4 TRIM7 BORCS6 MIR4530 H2BC8 RNASEH2A TMEM107 H2AC8
ZFP36 RHOF SNORD118 LINC01089 SETD1B PLEKHG2 TRIM41 PPP1R14B MIR6883 MIR4638 FKBP2 LINC01962 PTPN6 RNU7-1 CCDC106 C12orf57 IER2 STX10 PLCB3 NEK8 TLCD1 ZFP36L1 ACTB UBC SNORD4B
SNORD42A ZNF581 LINC01977 MIR5188 ZNF580 SNORD4A VEGFB MIR612 TMEM88 H3C6 CYB5D1 SNORD42B RPL23A AURKB HEXIM1 ARID3A STUB1 H4C2 JMJD8 DNAJC4 PFN1 H3C2 MSL1 ENO3 RAB34
U2AF2 MAZ PRRT2 H2AC4 MIR23A MIR27A WDR24 MIR200CHG TUBB MIR24-2 CBX8 RHBDL1 MIR200C NANOS3 KLF16 GPR137 FTL TNRC18 MIR141 MDC1 ZNF213-AS1 H4C1 LINC00324 MOGS PAGR1
EFNA2 ZMYND8 NR1D1 PNPLA2 H3C1 MRPL53 TRPT1 LINC02288 ZNF784 CCDC85B FIBP CRACR2B FBXL16 HEXIM2 NUDT22 KISS1R IRF2BP2 RHOT2 PSD WBP1 SNORA52 GBA1 PIDD1 ZNF213 RPLP2
CBX4 H2BC6 MIR6737 FBXL15 CD151 SLC25A11 ARHGDIA KDM6B RNF167 CRTC2 IRF2BPL MIR4258 TTC31 ANXA2R CKS1B SHC1 CCDC142 CREB3L4 METRN HES7 MKNK2 INO80B-WBP1 INO80B ARID1A MLLT10
SLC39A1 SKIDA1 H1-1 MIR3188 OAZ1 SCARNA12 FLAD1 JSRP1 JUND MVP GFER NOXO1 CUEDC2 BEST2 THBS3 RPL13A CTSW MTX1 H2BC3 R3HDM4 PHF23 SYNGR3 NR2F6 SNORD32A CXXC5-AS1
PROCA1 MIR21 SNORD33 FLOT1 DVL2 ATN1 IER3-AS1 SNORD34 H3C3 SNORD35A TRAF4 HMGN4 H1-3 GABARAP HIC1 ANTKMT MIR212 MIR132 MED29 IER3 UBTF PAF1 REXO1 SCYL1 LENEP
RNU6-927P BCOR PLCD3 CXXC5 TBL3 FLT3LG ALOXE3 MIR6782 BAX HSPA1B HSPA1A P4HB MIR146B HSPA1L ZNHIT2 PCBP1-AS1 ACBD4 TM7SF2 SPAG7 ERF ATF4 FOSL1 EFEMP2 RPS11 HSP90AB1
LINC01816 PPM1N ENTREP3 SLC34A3 SNORD96A PHB2 CYSRT1 TUBB4B RNF224 CIC EMG1 ERCC1 RNU6-450P RNF151 ZBTB7B RTN2 UPK2 MIR661 MIR324 SNORD35B SNORD95 BCL9L MRPL49 CDKN1B RNF208
DENND4B SSBP4 SNORA78 FAU BAD SNHG9 RPS2 H3C12 H2AC17 WDR90 H2BC17 HOXB8 MIR6864 LBX2-AS1 LBX2 DLG4 MIR4505 HOXB6 HOXB3 MIR4492 JTB MDC1-AS1 H4C13 H3C11 MIR6865
TMSB4X H2BC12 RNA5SP440 H2AC12 H4C9 CISD3 ACTG1 LSM2 PTMA SDF2L1 TYMP SCO2 OVCA2 H4C6 MIR3143 PLEC BTBD2 ANAPC11 SNORA64 ALYREF FSCN1 FBXL19 FBXL19-AS1 POLR2L MIR4647
NME4 MIR3619 SNORA10 H1-5 TSPAN4 PCGF1 FOSB RN7SL353P VASP KIFC2 ZFTRAF1 ZNF598 NPW SLC25A22 CIMAP1B ATXN7L3 GP1BA KIF22 ACADVL H2AC11 SNHG32 ELP5 H2BC11 H2BC5 SNORA48
EIF4A1 HAGHL WDR74 RNU2-2 CCDC78 PYGO2 MIR150 SNORD10 ISYNA1 FOXH1 PPP1R16A CEBPB SNORA67 ESYT1 DYNLT4 PANO1 ZC3H10 BTBD19 PDE4A SNORD48 CD68 MIR1244-1 IQCN H2AC16 SLC35B2
BHLHE40-AS1 CTDNEP1 CEBPB-AS1 APOLD1 DECR2 ANKRD13B CIMIP2A IL40 MIR301B TLX2 MIR6088 PGAP6 CDC37 MRPL24 RPL41 MIR130B MIR4726 RPL18 RAD23A SCAMP3 SPHK2 HNRNPL TRIP10 BHLHE40 GPT
GPR108 PRCC BABAM1 GSK3A ABHD17A OCEL1 PCGF2 ORAI3 H1-2 GADD45GIP1 MIR6791 CHD2 RNU7-26P NDUFB10 RACK1 MIR1469 RN7SL219P CNN2 ZNF771 PRMT1 RNU6-2 TMEM259 H1-4 PEAK3 LINC01273
DBP PLK3 CFL1 MIR181C SLC33A2 FAM89B GIT1 MPDU1 RTKN PLEKHH3 NACC1 RPS19BP1 MIR181D CLIC1 KCNK4 MSH5 MT-TG MSH5-SAPCD1 MT-ND3 MT-CO3 MT-TR MT-ND4L SNORD52 MT-ATP6 ZNRD2
ZNRD2-DT MT-ATP8 HOXB5 MT-TK MT-ND4 MIR3175 SNORA70 MIR4321 MT-CO2 MT-TD MT-TS1 RN7SL688P TRIM8 NRM TRMT1 CDC25B CHD3 CENPB PPP1R13L TMUB1 POLR1G STPG3 MIR92B MIR6751 EHBP1L1
MT-CO1 MT-TY DDA1 MT-TC MT-TN MT-TA FSCN2 MT-TW MT-TH MLLT6 WBP2 PCBP1 FASTK MT-TS2 NAA38 MT-TL2 STPG3-AS1 MT-ND5 ABHD8 ZNF865 MIR5787 AGAP3 SYNGR2 JADE2 NELFB
MT-ND2 MT-TM MT-TQ PPP1R18 MT-TI MIR6515 MIR1181 H4C7 FBXL18 NPB HOXB9 STX5 RN7SL600P RN7SL473P RPL3L AMH MT-ND1 MT-TL1 SNORD22 GNAI2 SACK1E MIR497 ASMTL MIR497HG ZNF205
MIR195 SETD1A SEPTIN1 CATSPERZ GET3 NTMT1 DDAH2 SNORD30 CALR SENP3-EIF4A1 RGL2 IRF3 DQX1 ADAMTSL4-AS1 MIR5088 RPS16 MUC1 LINC01730 HTRA2 ESRRA PRR34 H2AX EEF1G SAMD1 TONSL
TRIM47 BCL2L12 HSD17B1 CCDC116 MIRLET7BHG HSPB1 SENP3 SNORD28 AUP1 SNORA80C TFAP4 PRR34-AS1 ZBTB35 SUPT5H SPEF1 SYVN1 BACC1 C19orf67 SNORD27 MT-RNR2 LZTS2 C6orf47 MT-TV CRIP1 PPP4C
NDOR1 DCTPP1 NCAPH2 TMEM203 MT-ND6 DBN1 SNORD26 CHMP2A MT-TE MT-CYB C6orf47-AS1 CNTNAP1 H3C7 BCL6B PSMB3 SNORD25 MIEF1 ADAMTS4 PDZD7 SFXN3 CD63 MNT CCDC9 TUT1 MIR4734
LMF2 SNHG1 MGAT4B NDUFS2 HNRNPF TRIB1 CNPY4 MIR1199 TAF6 ISG20L2 ABCA7 SLC3A2 DAND5 TEDC1 LASP1 BCL2L2-PABPN1 VARS1 SERTAD1 DLGAP1-AS2 CASC3 NFIC SQSTM1 CLDN9 METTL25B PPP1R3E
C2CD2L TOR4A FCGRT TRIR MIR6807 RAB13 LTBP3 SAPCD2 TBX6 UBE2M H2BC9 MZF1-AS1 FERMT3 CYC1 MISP3 MT-RNR1 HOXB-AS4 ZFP36L2 TPRN MT-TF H3C10 MUS81 H4C8 GPS2 BAG6
RPL10 NR2F2-AS1 FIZ1 HIVEP1 C3 APOM MRPL12 GLIS2 RNASEK-C17orf49 CTF1 MCL1 MARCHF9 C10orf95-AS1 GYS1 CDK4 TRIM28 TNFRSF12A CLDN6 PDLIM7 CSNK2B SPATA2L MT-TT H2AC13 GADD45B LINC01126
RNASEK RUVBL2 CCND1 GRIN3B PRR14 ALOX12-AS1 PIH1D1 GREP1 H2BC13 COASY MIR6834 MT-TP CCR10 RECQL4 YDJC RN7SL525P LRRC14 EMILIN1 KHK PPP1R9B ALDH16A1 RN7SL2 WDR46 UAP1L1 PFDN6
ANO8 CTDSP1 GTPBP3 ZNF512B MIR6747 GAPDH MYL6B BCL3 SNAPC2 BCL7C LRRC25 H2AC14 LINC01556 ENO2 MAF1 THOC6 CORO1B GPANK1 PTPRCAP RNU5E-6P NAGLU HOXB4 ID2 H2BC14 TNFRSF14
MIR10A FARSA ID2-AS1 HCFC1R1 LINC01775 TGFBR3L SMAD7 HES1 PRR7-AS1 H1-0 FBRS GCAT BMI1 TMEM134 CEND1 PIEZO1 OST4 TMC6 MIR6875 HOMEZ RPS6KB2-AS1 SNORD3J DPH1 MIR762 TAFAZZIN
MCM7 BBC3 AP4M1 TRIP6 H4C11 MBLAC1 PRR7 TNFRSF14-AS1 C8orf58 NR2F2 NFKB2 SOX15 EIF5A CHRNB1 ZNF524 GIGYF1 C10orf95 H4C12 WDR18 MIR26B SRRT TNFSF13 NFKBIE RPS6KB2 POLR2E
VPS9D1-AS1 TONSL-AS1 RDH5 MIR6787 PKMYT1 SERTAD3 MIR6873 CDT1 VKORC1 FCER1G DNASE1L1 ZNF764 BCL2L2 CDK5 MIR6786 FASN MTA2 ALDOA HLA-DMA HCG11 DLGAP1-AS1 BRD2 MYL6 ANKLE1 HMBS
ZNF217 TUSC2 KLHDC7B GPX4 DOT1L KCNC3 MRPL34 TLE3 AP3D1 TAPBP MAST1 CTXN1 NHERF2 ISG15 GPAA1 USHBP1 RASSF1-AS1 PDLIM2 TMC8 UBALD2 ACTN4 SOX12 SLC4A2 TBC1D17 GALK1
HES4 PBXIP1 RN7SL541P H2BC15 LINGO3 MIR6893 MCRIP2 WDR81 HCN3 SLC16A3 MIR22HG TCEA2 EMD MAN1B1-DT ATP6V1G2 YPEL3 SOX18 PTP4A2 MAN1B1 H2AC15 MIR1915HG ADM5 RNU6-866P ZNF48 ABHD14A-ACY1
LINC01348 SGCA GNB2 PNKP LTA H2AC6 BCKDK CLK2 AKT1S1 TNF LINC00899 H2BC4 PCBP4 PPP1CA METTL26 PABPN1 MLX PTOV1-AS2 CA11 DDIT4-AS1 DPAGT1 IRF2BP1 NFKBIL1 MATCAP1 AHNAK
ID1 RNU6-384P BCL6 FGF11 CABP4 UQCC3 CHASERR ARHGAP45 THAP11 ATP6V1G2-DDX39B GPR152 MIR196A1 RNU6-1238P LBHD1 MIR6847 WDR97 RTBDN ZBTB45 DDIT4 TBC1D10C EEF2 HYAL2 PPP1R15A LMNB2 IER5L
NEURL4 H2BC10 TRMT112 PRDX5 MIR1915 HJV SAMD10 MIR4749 LINC00963 PEDS1 SHARPIN NR1H2 HM13-AS1 PEDS1-UBE2V1 UCKL1 PCYT2 MIR22 GASAL1 NOL3 NRARP MRPL28 H3C8 MIR425 FARSA-AS1 NDUFAF3
NAB2 APOA2 MIR191 SEPHS2 LY6G5B EXOSC4 YIF1A SNORA57 C9orf50 UNC13D PTOV1-AS1 CSKMT IGFLR1 RNU6-118P PUSL1 C11orf98 RASSF1 NEMP1 CARNS1 MIR8085 BEST4 MAP2K7 IRF1 ZMYND10-AS1 MIR3193
PTOV1 ABHD14A SNORD37 ITGA7 BLOC1S1 ACAP3 ARL16 ACY1 ATP6V0C MIR4750 ABHD14B HOXB7 MIR193B CATSPERH NUTF2 JMJD6 METTL23 AGRN VPS51 ZNF775 UBXN1 FLNA UNC45A UFSP1 PRKACA
PSENEN HGS DUS1L DALRD3 LY6G6C SLC25A10 CLCF1 CPT1C U2AF1L4 PRPF6 ZNF747 MIR106B MIR193BHG LTBP4 RNU6-9 GPR19 MIR93 NRSN2 ZBTB22 MIR4738 FAM174B MIR25 CLDN7 PHPT1 MED16
PA2G4 UNK MIR1908 CNIH2 DIDO1 TNPO2 GID8 SREBF1 BAZ2A LAMA5 PRSS53 SLC38A2 TMEM151A MIR6727 CENPT RPS27 EXOC3L1 TMEM141 NRSN2-AS1 AP5S1 COMMD3-BMI1 LTB B4GALT3 SAP25 KCNK7
CRIP2 AIP MIR365A SEMA3B-AS1 TMEM102 CCDC107 BAHCC1 SOCS3 TOMM40L NRL MAMDC4 TXNIP MIR3190 SEMA3B SPACA4 ENTPD2 DCAF11 CYP27B1 PFAS DUSP4 NXF1 EXOC3L4 AGBL5-IT1 LYL1 CDC42BPG
USP3 MIR4257 MAP3K11 HSD17B8 MIR4736 STK40 CCAR2 COMMD3 CTC1 PCNX3 REPIN1 MIR1229 HOXA7 USE1 JOSD1 RN7SL3 ECH1 HSF4 GRK2 MYL11 E2F4 NSD3 LRCH4 OGFR SNORD83B
ROM1 ZNF688 SNORD60 FBXO24 PSME1 ZNF276 ZNF692 RNU6-502P HDDC3 OGFR-AS1 SNHG19 PAQR4 GRINA LSM4 RXRB VPS28 PLEKHA4 LIN37 LINC00184 DDX39B PNPLA6 ABHD15 TRAF7 H3-3B SLC50A1
APRT DUSP1 EML2 SLC39A7 SMARCC2 DDX39B-AS1 MIR4740 EML2-AS1 RN7SL657P DOK1 SLC35G6 LETM2 E4F1 TLCD2 CDKN2C EMC9 HOXA3 TBC1D10B RN7SL619P CCDC183 FITM1 EFNA1 PKN3 MRPL20 AMDHD2
MZF1 CCNL2 EML3 VPS9D1 SNORD83A UCKL1-AS1 SNORD59A EPN1 LINC01629 TPI1 NEMF ADM PPOX RNY4P10 C11orf68 PTMS ATP5F1B FAF1 TMEM179B MIR5187 LINC01623 PGP MPIG6B RTN4RL1 RNU6-850P
DRAP1 LRRN4CL MIR6514 HOXA6 MLF2 TMEM223 RNF26 EDF1 TRIM27 MIR219A1 MIR330 TRIM46 COPS6 EEF1AKMT3 RARA-AS1 MCOLN1 LRRC24 KRTCAP2 DCXR C1QTNF5 PIM3 FADS2 B2M MIR6748 SH2D3A
FOXO3 ANKRD13D TMEM258 GTPBP1 RPL36AL MGAT2 FEN1 PATL2 LYPLA2 PPIL2 MIR611 SLC12A9-AS1 MRPL43 MIR7703 SNORD84 AJM1 FUOM RAC3 TPGS1 SLC16A13 AMPD3 SPEN SET SWSAP1 MFSD11
MIR3944 RABL6 ECHS1 IGF2BP3 TMEM151B TWNK RING1 KLHL17 MRGBP BTG2-DT DPM3 BTG2 NOC2L USP21 HMGA1 MAN2A2 TP53I13 LST1 NECAB3 PHF13 MIR142 AP2S1 GALE RFNG RARA
GLIS2-AS1 MIR33B WDR6 CDKN2D TRIB3 MIR636 DPM2 LINC01220 H2AC21 AP2M1 BOLA1 KRI1 MIR6777 IFFO1 CCDC183-AS1 ZMYND10 MIR6821 HOXA10-AS RNF31 SIT1 ADAMTSL4 YBX2 SLC25A39 AGAP2 GPS1
MIR3189 RAB1B IER5 CARS2 LRRC45 ING1 PRX RPL8 PPAN MIR6850 PPAN-P2RY11 CENPX METTL1 KAT8 FMNL1 KLHL21 FDPS PSME2 B3GALT4 PIP5KL1 ZFPL1 H2AC20 ASIC3 ACAP1 FOS
BCAT2 CDCA5 SAPCD1 TSEN34 GDF11 MBOAT7 MIR196B AGPAT1 CBX2 ZNF689 SNORD105 RN7SL836P SLC68A1 RNF5 SNORD43 PROB1 TRADD GALR3 TK1 PERM1 H2BC21 SRSF2 PLEKHN1 KMT2B AFMID
FBXO31 BRICD5 PCOLCE USP5 CIAO3 CDCA3 TAF6L ISOC2 PPM1M MDK SAPCD1-AS1 LMNA PLEKHJ1 RAB8A FBXL8 DOK3 ZSCAN10 CSNK1D RN7SL215P KREMEN2 LY6G6D PAOX PKLR LRRC23 ZNF34
SNORD105B HYAL1 PCOLCE-AS1 MROH6 HOXA5 ANGPTL6 SIRT7 GRN CCDC51 STIM1 TMA7 HCG14 DVL3 ETFB NAPRT SLC29A1 RHOG COL9A3 MAFG NT5C MILIP MIR6833 HDGF TULP2 MIR4687
DUSP6 STRN4 MIR4688 MIR6721 MIR6832 TNFRSF1A PSMA7 HOXC8 MEX3A LINC01970 SS18L1 RPS21 PLXNB2 PALM3 INTS11 CPTP ATRIP KAZALD1 RPL23 FKRP LY6G6E P2RY11 CDC34 NUBP2 TMUB2
CUTA RN7SL391P FAAP20 TLCD3B STK11 LAG3 TWF2 TNFRSF13C TSPOAP1 RPL3 SLC2A4 F12 MIR6726 INTS5 MFRP C8orf82 MIR6752 NUCB1 MAP1LC3B ZBTB4 MIRLET7A3 TIGD5 E2F1 SCARB1 MIR6872
HOXC-AS1 GGCX VAMP8 SYNGAP1 RN7SKP239 RNU2-23P ST6GALNAC4 MIR6835 ASB16-AS1 RN7SL126P HCG20 RN7SL471P POLR2A ZNF358 FRMD8 SLC17A7 KLF6 TUBG2 RPL22 ACTL10 FLYWCH2 SF3A2 GRK6 EHD1 CD72
RNF207 EME2 MRPS34 DAPK3 ACHE EEF1D LSM10 ADISSP ELMO3 VPS11 DHDH MARCKS NQO2 ZNF629 MZB1 LINC01011 CRABP2 SMAD3 EFNA3 CDC42EP1 ID3 EIF3I RNASE4 COL11A2 TRIM52
SBNO2 ANG PRAP1 TMEM234 KLF9 EGFL8 GNG3 AGER VWA7 EPOR TRIM52-AS1 DEPP1 NPDC1 VAMP5 CYB561D2 SCRT1 ZNF517 RN7SL395P SIGMAR1 SNORA21 MIR4763 GALT TRIM69 POP7 LINC02166
DAXX MLLT11 HOXC4 MIRLET7B

Transcription factor: YY1 (YY1 transcription factor)
